GMP 5'-nucleotidase activity (GO:0050484)
Homo sapiens, miEAA, GO Annotations indirect mature

microRNAs (64):
hsa-miR-1-3p, hsa-miR-1200, hsa-miR-124-3p, hsa-miR-125a-3p, hsa-miR-1271-3p, hsa-miR-155-5p, hsa-miR-1914-5p, hsa-miR-193b-3p, hsa-miR-1976, hsa-miR-21-5p, hsa-miR-214-5p, hsa-miR-23a-5p, hsa-miR-23b-5p, hsa-miR-30a-5p, hsa-miR-3116, hsa-miR-3148, hsa-miR-3176, hsa-miR-34a-5p, hsa-miR-3663-5p, hsa-miR-375-3p, hsa-miR-3922-3p, hsa-miR-3934-5p, hsa-miR-422a, hsa-miR-4279, hsa-miR-4324,
hsa-miR-4421, hsa-miR-4438, hsa-miR-4454, hsa-miR-4477b, hsa-miR-4485-5p, hsa-miR-4537, hsa-miR-4722-3p, hsa-miR-498-5p, hsa-miR-5089-5p, hsa-miR-544b, hsa-miR-550a-3-5p, hsa-miR-550a-5p, hsa-miR-550b-2-5p, hsa-miR-5571-5p, hsa-miR-5699-3p, hsa-miR-6131, hsa-miR-619-5p, hsa-miR-6504-3p, hsa-miR-6506-5p, hsa-miR-651-3p, hsa-miR-6514-3p, hsa-miR-660-3p, hsa-miR-661, hsa-miR-6727-3p, hsa-miR-6729-3p,
hsa-miR-6746-3p, hsa-miR-6747-3p, hsa-miR-6752-3p, hsa-miR-6791-3p, hsa-miR-6811-3p, hsa-miR-6829-3p, hsa-miR-6843-3p, hsa-miR-6848-3p, hsa-miR-6869-5p, hsa-miR-6889-3p, hsa-miR-6894-3p, hsa-miR-7151-3p, hsa-miR-764, hsa-miR-7856-5p
